Organism: Mus musculus
Source: MSigDB 2026.2.Mm, GO molecular function

Members (24):
- Cyp26a1 (cytochrome P450, family 26, subfamily a, polypeptide 1)
- Cyp26b1 (cytochrome P450, family 26, subfamily b, polypeptide 1)
- Cyp26c1 (cytochrome P450, family 26, subfamily c, polypeptide 1)
- Cyp2c29 (cytochrome P450, family 2, subfamily c, polypeptide 29)
- Cyp2c37 (cytochrome P450, family 2. subfamily c, polypeptide 37)
- Cyp2c38 (cytochrome P450, family 2, subfamily c, polypeptide 38)
- Cyp2c39 (cytochrome P450, family 2, subfamily c, polypeptide 39)
- Cyp2c40 (cytochrome P450, family 2, subfamily c, polypeptide 40)
- Cyp2c50 (cytochrome P450, family 2, subfamily c, polypeptide 50)
- Cyp2c54 (cytochrome P450, family 2, subfamily c, polypeptide 54)
- Cyp2c55 (cytochrome P450, family 2, subfamily c, polypeptide 55)
- Cyp2c65 (cytochrome P450, family 2, subfamily c, polypeptide 65)
- Cyp2c66 (cytochrome P450, family 2, subfamily c, polypeptide 66)
- Cyp2c67 (cytochrome P450, family 2, subfamily c, polypeptide 67)
- Cyp2c68 (cytochrome P450, family 2, subfamily c, polypeptide 68)
- Cyp2c69 (cytochrome P450, family 2, subfamily c, polypeptide 69)
- Cyp2w1 (cytochrome P450, family 2, subfamily w, polypeptide 1)
- Cyp3a11 (cytochrome P450, family 3, subfamily a, polypeptide 11)
- Cyp3a13 (cytochrome P450, family 3, subfamily a, polypeptide 13)
- Cyp3a16 (cytochrome P450, family 3, subfamily a, polypeptide 16)
- Cyp3a25 (cytochrome P450, family 3, subfamily a, polypeptide 25)
- Cyp3a41a (cytochrome P450, family 3, subfamily a, polypeptide 41A)
- Cyp3a44 (cytochrome P450, family 3, subfamily a, polypeptide 44)
- Cyp3a59 (cytochrome P450, family 3, subfamily a, polypeptide 59)

Gene set: GOMF_RETINOIC_ACID_4_HYDROXYLASE_ACTIVITY
retinoic acid 4-hydroxylase activity
Exact source: GO:0008401
